Organism: Homo sapiens
Source: DSigDB
Evidence: ChEMBL activity

Targets (1):
- NFE2L2 (NFE2 like bZIP transcription factor 2): Potency 16.4 nM

Compound: Vexol
